Organism: Canis lupus familiaris
Source: Gene Ontology annotations
Aspect: biological process
Evidence codes: IEA electronic annotation

Genes annotated directly (2):
- GDF2 (growth differentiation factor 2): involved in, IEA
- TGFBR3 (transforming growth factor beta receptor 3): involved in, IEA

Further genes annotated to more specific terms (51):
A0A8I3P1R1, ACVR1, ACVR1B, ARK2C, ATOH8, BMP10, BMP4, BMP7, BMPER, BMPR1A, BMPR2, CCN1, CDH5, CDKN2B, CITED2, CRB2, CREBBP, ELAPOR2, ENG, EP300, FBXL15, FERMT1, FKBP8, FLCN, GDF11,
GDF5, GDF7, HIPK2, ILK, ING2, INHBA, KCP, LOC119877302, LRG1, MEN1, MYOCD, NGLY1, NOTCH1, NRROS, NUMA1, PPP1R8, RNF111, SCUBE3, SMAD4, SOX11, STK11, TGFB1, TGFB2, TGFBR2, THBS1,
TSC22D1

GO term: positive regulation of transmembrane receptor protein serine/threonine kinase signaling pathway
Any process that increases the rate, frequency, or extent of the series of molecular signals generated as a consequence of a transmembrane receptor serine/threonine kinase binding to its physiological ligand.
Identifier: GO:0090100
Synonyms: positive regulation of transmembrane receptor protein serine/threonine kinase signalling pathway
Parent terms: is a positive regulation of signal transduction; is a regulation of transmembrane receptor protein serine/threonine kinase signaling pathway
Regulates: positively regulates cell surface receptor protein serine/threonine kinase signaling pathway
Child terms with annotated genes: positive regulation of transforming growth factor beta receptor signaling pathway (19); positive regulation of BMP signaling pathway (19); positive regulation of activin receptor signaling pathway (1); positive regulation of SMAD protein signal transduction (19)
